BT20
Homo sapiens, Harmonizome dataset CCLE Cell Line Gene CNV Profiles

Human, Caucasian, breast, carcinoma cell line. Morphology: epithelial-like; species: human, Caucasian female 74 years old; tissue: breast; tumor: carcinoma. (BRENDA Tissue and Enzyme Source Ontology, BTO_0001466)

Set type: cell line
Association: gene-cell line associations by copy number variation of gene across cell lines
Measurement: copy number variation by microarray

High copy number (1371):
EAF2, MIR4799, KCTD19, TPPP3, ILDR1, SIAH1, CTCF, MAB21L2, PXMP4, EDNRA, LRRC36, LONP2, LOC100507577, TMEM184C, IGLL3P, SLC15A2, RIPOR1, N4BP1, MAF, ABCC12, ABCC11, KCNK2, PRSS48, FHIP1A, DLG2,
GATB, GSTM2, SPATA6, PLRG1, FGG, FGA, FGB, LRAT, RBM46, DCHS2, MAP9, NPY2R, TDO2, ASIC5, GUCY1B1, HSD11B2, AGRP, ZDHHC1, GUCY1A1, SYCE1L, FRY, ANXA2P1, SFRP2, RNF175, TLR2,
MND1, TRIM2, FHDC1, CTSO, TMEM131L, TIGD4, ARFIP1, TMEM154, FBXW7, MIR4453HG, MIR4453, MIR3140, CHST4, ZNF19, ZNF23, MARVELD3, CMTR2, TAT, ZNF821, IST1, ATXN1L, CALB2, SNORA70D, PHLPP2, DHODH,
PKD1L3, PMFBP1, SNORD71, AP1G1, CLEC18A, NOTCH1, GPR6, AMD1, DDO, CDC40, SLC22A16, CDK19, WASF1, CD164, ZBTB24, CCDC162P, SMPD2, MICAL1, PPIL6, METTL24, LOC100506388, LOC100506083, FCSK, DDX19B, DDX19A,
EXOSC6, ST3GAL2, AARS1, CCT6A3P, MIR942, VTCN1, TTF2, TRIM45, ITFG1, MARCKS, MROCKI, CD101, TXNL4B, DHX38, ARMC2, SESN1, CEP57L1, LINC00222, HDAC2, HS3ST5, ATP6V0D1, NUS1, LINC02880, GTF3C6, RPF2,
FOXO3, GSTM2P1, RFPL4B, SNX3, SNORD111, SCML4, SNORD111B, COG4, AKR7A2P1, LRIG2, CALN1, NR2E1, KYNU, COL27A1, LRBA, MIR4719, ZFHX3, HCCAT5, LOC100506172, TSLIG2, MIR320B1, CD2, HACE1, SLC16A1, CD58,
PMS2P4, STAG3L4, IGSF3, GPR45, TGFBRAP1, ADAMTS18, CDH3, ZFP90, CTRL, SLC12A4, DPEP3, DDX28, DPEP2, GFOD2, SNTB2, ENKD1, C16orf86, WWP2, UTP4, MIR140, NQO1, NOB1, TANGO6, CDH1, HAS3,
CHTF8, TSNAXIP1, PSKH1, CENPT, EDC4, NRN1L, NUTF2, THAP11, SMPD3, SLC7A6, SLC7A6OS, PLA2G15, PRMT7, NFATC3, ESRP2, SLC60A2, SLC16A10, FAM229B, CCN6, TUBE1, LAMA4, REV3L, TRAF3IP2-AS1, TRAF3IP2, RIOK1,
SPMIP2, FNIP2, RAPGEF2, MIR3688-1, MIR3688-2, MIR4256, WNT2B, GSTM4, FIGN, SH3D19, SNORD73A, RPS3A, GOLGB1, RNU6-34P, IQCB1, PRMT9, ARHGAP10, RNU6-33P, NUDT7, HP, HPR, COL10A1, GJD4, TPI1P3, FRK,
UBE2MP1, FHL2, CLEC3A, VAT1L, TAFA3, RHOC, MOV10, PPM1J, CAPZA1, LRRC26, MIR3621, ST7L, EDF1, MAMDC4, PHPT1, ANAPC2, RNF208, TMEM203, NDOR1, CIMIP2A, RNF224, SLC34A3, CYSRT1, TUBB4B, TPRN,
SSNA1, NRARP, POPDC1-AS1, POPDC3, LIN28B-AS1, FZD8, MIR4683, POPDC1, LIN28B, FIG4, AFG1L, KCNJ13, MAN1A2, C8G, LCNL1, CLIC3, PTGDS, LCN12, FBXW5, PAXX, MIR4479, SMG1P7, TRAF2, VPS4A, TMED6,
MIR1538, NIP7, COG8, PDF, NFAT5, TERF2, CYB5B, GIGYF2, CFDP1, TMEM170A, LDHD, CTRB2, ZFP1, VGLL2, RFX6, ADAT1, KARS1, TERF2IP, GABARAPL2, GPRC6A, KPNA5, RWDD1, FAM162B, ZUP1, TSPYL1,
RSPH4A, GOPC, DCBLD1, ROS1, CALHM6, SLC35F1, CALHM5, TSPYL4, TRAPPC3L, CALHM4, DSE, PSMD7, MTRES1, QRSL1, PDSS2, AJM1, MIR4292, SOBP, LOC643441, OSTM1, SEC63, CHST6, FNDC7, PRPF38B, MIR602,
EHMT1, ENTPD8, NSMF, NOXA1, GLG1, C2orf80, RPH3AL, ATP1A1, ATP1A1-AS1, PTGFRN, SPATA42, AKNAD1, MIR3147, GUSBP10, ZNF716, LOC100133286, PSMB10, LCAT, DUS2, CARMIL2, ACD, PARD6A, RANBP10, FYN, GPSM2,
SCARNA2, TMEM167B, TAF13, CFAP276, ELAPOR1, GPR61, GNAT2, MIR197, SYPL2, AMPD2, CYB561D1, ATXN7L2, AMIGO1, GNAI3, PSMA5, CELSR2, PSRC1, WDR47, SARS1, MYBPHL, SORT1, SYK, GASK1B, TMEM144, PPID,
C4orf46, ETFDH, DCLK2, SLC6A14, LHFPL1, MIR1911, MIR1298, MIR4329, PIK3R3, CT83, AGTR2, AMOT, DCX, SERTM2, KCNE5, GUCY2F, NXT2, ACSL4, CAPN6, TRPC5OS, TRPC5, IRS4, LOC340017, LOC100130849, LONRF3,
GRIA2, LCN8, LCN15, RABL6, CCDC183, CCDC183-AS1, TMEM141, NT5DC1, STPG3-AS1, STPG3, NELFB, CRYBG1, ATG5, PRDM1, PREP, RTN4IP1, TOR4A, AK9, TENT5C, DPP7, MTSS2, VAC14-AS1, IL34, GRIN1, VAC14,
MAN1B1, ENTPD2, MAN1B1-DT, LINC02908, FUT7, UAP1L1, NPDC1, ABCA2, SAPCD2, FA2H, MLKL, WDR59, ZNRF1, RFWD3, BCAR1, CTRB1, CTTNBP2NL, GSTM1, SCARNA22, MIR943, NELFA, NICOL1, NSD2, ZMYND19, BEND3,
LOC100422737, ARRDC1-AS1, ARRDC1, SF3B3, FRG2, DPH7, MRPL41, MIR320A, POLR3D, PHYHIP, NR3C2, PIWIL2, STXBP3, SLC39A14, SLC22A15, MAB21L3, ZNF479, PHKB, TMEM164, RTL9, ZCCHC12, SNORA35, DOCK11, WDR44, MIR1912,
MIR448, RAP2C, MIR764, MIR1277, MIR1264, CRIPTO3, SNORD96B, MIR3978, ALG13, GLRB, DIPK1B, SNHG7, LOC100128593, LCN6, SNORA17A, SNORA17B, LCN10, QRFPR, PSMD10, MID2, TEX13B, ATG4A, COL4A6, TSC22D3, VSIG1,
RIPPLY1, CLDN2, PRPS1, DNAAF6, RBM41, NUP62CL, CLCC1, ADGRB3, GSTM5, WDR3, GSTM3, EPS8L3, GDAP2, MSI2, LOC100128361, ANKRD19P, BICD2, IPPK, PNPLA7, RNA5SP411, LINC02167, LOC100130992, EBLN1, DKFZp434L192, LOC650226,
ASTN2, SPAG17, HRG, TSHB, TSPAN2, NHLH2, CASQ2, VANGL1, NGF, MCEE, GRIA3, ST8SIA6-AS1, HACD1, ZNF484, FGD3, TRDMT1, RXFP1, MON1B, PABIR2, IGSF1, ENOX2, IL13RA1, HS6ST2-AS1, ARHGAP36, MBNL3,
ACTRT1, STK26, OR13H1, AMMECR1, CHRDL1, PAK3, INTS6L, FRMD7, COL4A5, PGRMC1, AGPAT2, EGFL7, MIR126, MIR4674, PWWP3B, RADX, ARL5B, NSUN6, PDXDC2P-NPIPB14P, MIR1972-2, MIR1972-1, WARS2, TBX15, VIM, TMEM231,
RTL4, CNTNAP4, PPP3CC, MIR5189, ZFPM1, MCTS1, C1GALT1C1, CUL4B, MIR4266, SH3RF3-AS1, MIR4265, MAGI3, SLC39A12-AS1, SLC39A12, BANP, SLC25A5-AS1, SLC25A5, MIR766, STEEP1, UPF3B, UBE2A, NDUFA1, SEPTIN6, RNF113A, NKRF,
SOWAHD, RPL39, SNORA69, CYBA, IL17C, MVD, DNAJC1, CT47A7, CT47A4, CT47A3, CT47A2, CT47A1, CT47A9, CT47A8, GLUD2, CT47B1, CT47A6, CT47A5, CT47A12, CT47A11, CT47A10, PTF1A, SPAG6, LOC100499489, MSRB2,
COMMD3, SPANXB1, LOC400548, CIBAR2, LINC00311, LOC727710, MIR5093, PHKG1, SUMF2, CHCHD2, NUPR2, CAGE1, ZNF469, MAGEC2, LOC100129520, ATP1B4, TMEM255A, ZBTB33, RHOXF1, NKAPP1, PLAC1, LINC00629, MIR450A1, MIR450A2, MIR424,
MIR503, MIR450B, MIR542, MIR503HG, PHF6, CCDC160, HPRT1, MIR18B, MIR92A2, MIR106A, MIR363, MIR20B, MIR19B2, PHTF1, COX4I1, KLHDC4, MIR504, FGF13-AS1, FGF13, FHL1, LINC00892, ARHGEF6, GPR101, ADGRG4, CD40LG,
MMGT1, ZIC3, SLC9A6, MIR934, SRD5A1P1, F9, MIR505, RAB33A, GPC4, PABIR3, ZNF75D, SMIM10, GPR119, LINC00632, TFDP3, PLS3, CDR1, CXorf66, LDOC1, USP26, SOX3, SLC25A14, ZNF280C, RBMX2, SMIM10L2A,
RTL8B, RTL8C, MOSPD1, ETDB, SMIM10L2B, RTL8A, CT55, KIAA1210, SPANXN4, RBMXL3, HTR2C, IL13RA2, LUZP4, TBC1D8B, NRK, RNF128, MIR4675, LINC00398, TEX26-AS1, MEDAG, ADAM30, LINC00426, MAP1LC3B, GJB2, GJA3,
C16orf95, MGLL, FBXO31, CHST5, ST8SIA6, SLC7A5, JPH3, CA5A, LAMP2, SH3RF3, CACNB2, COMMD3-BMI1, BMI1, ARMC3, ZDHHC7, MIR320D2, SNAI3, SNAI3-AS1, RNF166, KIAA0513, NIPSNAP2, SNORA15, CCT6A, PSPH, MRPS17,
CLMB, MIR1910, GINS2, MIR4722, CTU2, SPANXD, MAGEC3, MAGEC1, GSE1, SLC25A43, SYCP1, ZNF449, CRISPLD2, STAG2, DCAF12L2, XIAP, MIR603, MIR1915, MIR1915HG, SKIDA1, HAO2, HSD3B2, HSD3B1, EMC8, H2BP1,
FCGR1BP, PRMT2, BRS3, MAP7D3, VGLL1, HTATSF1, ATP11C, KLHL13, BCORL1, PRR32, SPANXC, FIRRE, OCRL, APLN, ELF4, XPNPEP2, SMARCA1, AIFM1, SASH3, LOC541473, SPANXN3, SLITRK4, UBE2NL, SPANXN2, LRCH2,
SERPINA7, LINC00622, MIR3182, HSPH1, KATNAL1, LINC00297, LINC00544, USPL1, HMGB1, ZNF697, NBPF7P, REG4, HMGCS2, KBTBD12, NOTCH2, GPR158-AS1, PLXDC2, OTUD1, DYNLRB2, SNORD61, RBMX, RXFP2, RNU6-78P, PDGFC, C10orf67,
PRTFDC1, THNSL1, ENKUR, ZNF713, SEPTIN14, LOC146481, OLFML3, SYT6, DCLRE1B, BCL2L15, PTPN22, AP4B1, RSBN1, AP4B1-AS1, HIPK1, MYO3B, TRIM33, PABPN1L, LOC400558, LINC00304, TRAPPC2L, ACSF3, RHOB, NEBL-AS1, DLGAP1,
CDT1, APRT, GALNS, HSBP1, RUMY2, FOXF1, FENDRR, MTHFSD, FOXL1, FOXC2, FLJ30679, PIEZO1, DIP2A-IT1, SIKE1, YBEY, C21orf58, PCNT, LOC100130700, SLC22A31, CDH15, ZNF778, ALOX5AP, KLHL36, COTL1, HSDL1,
DNAAF1, DCAF12L1, THOC2, ZNF385B, ZMYM2, HSD3BP4, CT45A6, MCF2, UTP14A, ZDHHC9, NKAP, LOC146513, LINC00917, CACNA1B, UBR3, ARHGAP21, LINC00869, ZCCHC14, EMBP1, H2BC18, KCNG4, TAF1C, ADAD2, LOC283914, BCAS2,
DENND2C, SLC71A2, NEBL, CBFA2T3, OSGIN1, MLYCD, TFAP2A, TFAP2A-AS1, MIR5689, LINC00518, MCM3AP-AS1, LSS, MCM3AP, MEAK7, GCNT2, HSD17B2, USP10, WFDC1, FKBP9P1, MBTPS1, NECAB2, SH2D1A, SPATC1L, FTCD, METTL14,
HS6ST2, SEC61G, LOC100129617, PHGDH, NRAS, CSDE1, CEP170P1, AMPD1, PRSS12, CLEC18B, EVX2, HOXD13, MLLT10, SLC38A8, STAM, ZMYM5, HS1BP3, SDC1, SDR42E1, ATP2C2, IRF8, LNPK, LINC01116, MIR1246, S100B,
RPTOR, CT45A2, SAGE1, AKAP14, TEX26, ANKRD11, LRP1B, CARF, CYP20A1, HOXD4, HOXD1, HOXD3, MIR10B, HAGLR, MTX2, HOXD8, HOXD9, HOXD-AS2, HOXD12, HOXD10, HOXD11, SYT2, LINC00649, ATP5PO, OR2T29,
FSTL5, CHRNA1, ORC2, PIP4K2A, LOC728554, NIF3L1, FZD7, SUMO1, WIPF1, MPHOSPH6, EGFR-AS1, EGFR, B3GLCT, PUM2, CHN1, IFT70A, IFT70B, COL6A2, IL1RAPL2, CT45A3, DIP2A, RAPH1, ABI2, CENPP, LINC00698,
KCTD18, PLCG2, CLK1, PPIL3, MIR4720, CASP8, GAN, FLACC1, SNORD70, ITSN1, LOC285762, CENPN, ATMIN, C16orf46, GCSH, CMC2, PDPR, WDR12, MIR933, ATP5MC3, ATF2, LANCL2, VOPP1, CT45A1, SNORD11,
SNORD11B, OR2T34, NBEAL1, CHL1, BCO1, GPR155, MAN1A1, AOX1, SGO2, LOC100507140, BZW1, SPATS2L, AOX2P, CASP10, TMEM237, ALS2, STRADB, TRAK2, MAGI1-AS1, CDH13, MIR637, DAPK3, SNORD37, EEF2, NMRK2,
ATCAY, FBXL9P, TMEM208, PDE11A, HNRNPA3, LOC100130691, MIR3128, NFE2L2, AGPS, NOP58, SPATA2L, DCAF17, METTL8, SCRN3, CIRSR, SP9, LINC01305, SP3, LOC100132077, CFLAR-AS1, CFLAR, NDUFB3, PKD1L2, ZBTB7A, MPP4,
PIAS4, CDK15, HYCC2, SPATA33, CHMP1A, CDK10, RNU6-52P, TUBA3C, HSF4, MATCAP1, NOL3, FBXL8, EXOC3L1, TRADD, B3GNT9, ELMO3, E2F4, MIR328, PHAF1, LRIG1, LINC00442, CES4A, CES2, CES3, CIAO2B,
PDP2, CA7, CDH16, RRAD, DRC3, KDM1B, DPEP1, CATSPERT, SNORD68, SPG7, CPNE7, MAGI1, SATB2-AS1, MAIP1, TYW5, C2orf69, FTCDNL1, RPL13, SMIM11, KCNE2, CYBRD1, RCAN1, OLA1, LINC00421, ANKRD26P3,
SNTN, C3orf49, THOC7, RUMY4, PPIAL4G, ANKRD20A12P, STAT1, ZC3H18, CMIP, FAM117B, CBFB, PRICKLE2-AS3, ADAMTS9, CCNY, FHOD1, SLC9A5, PLEKHG4, SYNPR, CDH5, LINC00920, NEMP2, NAE1, TPMT, NHLRC1, MFSD6,
ANKAR, INPP1, GLS, MPHOSPH8, LOC283922, ATXN7, LINC01249, SYNPR-AS1, MIR4272, KBTBD8, SATB2, PSMD6-AS2, VPS9D1-AS1, VPS9D1, NABP1, KCNE1, SLC25A12, DYNC1I2, MAP2K2, TK2, STAT4, SLC25A26, SPATA19, CDH8, BEAN1,
PRICKLE2-AS2, LINC00994, PRICKLE2-AS1, HYDIN, ETS1, ANKRD20A9P, OSGEPL1, ORMDL1, PMS1, ASNSD1, SLC40A1, CMTM2, CMTM3, CKLF, CMTM1, CKLF-CMTM1, URAHP, GAS8-AS1, PRDM7, DBNDD1, SPIRE2, PSMD6, ADAMTS9-AS2, SUCLG2, ZNF276,
CAVIN2, PCGEM1, PRICKLE2, PGAP1, METAP1D, CCDC150, LOC100130452, CDH11, TERB1, C2orf66, AFG3L1P, HIBCH, TRIM29, LINC00922, NAB1, TYW1, KIR3DL3, FANCA, HAT1, MYO1B, TMEFF2, MIR548W, STK17B, DEK, TPTE2,
AKAP19, DLX1, DLX2, ITGA6, APBB2, GTF3C3, CMTM4, DYNC1LI2, WDR75, CENPBD1P, MIR1284, PROK2, GPR27, RNPC3, EIF4E3, DRC4, TCF25, MC1R, ICA1L, COL3A1, MIR3606, MIR1245A, MIR1245B, LOC649133, RAPGEF4-AS1,
TLCD5, POU2F3, MSTN, EBLN2, DNAH7, MARS2, MOB4, HSPD1, HSPE1-MOB4, HSPE1, COQ10B, SF3B1, TAFA4, PDK1, LINC00870, TUBB3, BCAS3, TAFA1, CNTN3, DIRC1, MORC3, MIR3129, KIR2DL3, SLC39A10, RFTN2,
FOXP1, MIR4466, SBDS, TMEM248, HECW2, KIF13A, MIR3136, TMF1, OAF, RAPGEF4, DEF8, LOC493754, SHQ1, GTF2IRD1P1, GXYLT2, RABGEF1, PPP4R2, LINC00174, TFPI, BOLL, PLCL1, ARID1B, FAM153A, ANKRD44, RYBP,
UBA3, EOGT, DOP1B, CDCA7, KCTD7, ZNF320, PDZRN3, FRMD4B, ARHGEF12, MIR3680-1, MIR3680-2, COL5A2, ZNF160, LMOD3, ARL6IP5, ZNF804A, MAP3K20-AS1, CALCRL, ZNF816, MAP3K20, ZSWIM2, ZNF415, ZNF347, LINC01115, MIR561,
ZNF702P, ALKAL2, ACP1, TMEM18, PXDN, SRGAP2B, LOC653513, PFN1P2, SH3YL1, ZNF816-ZNF321P, FAM110C, TPO, FSIP2, ACTR3BP5, MYT1L-AS1, FAM171B, GPR158, ZNF321P, ZC3H15, ZNF665, MIR5190, LRRC14B, CCDC127, PLEKHG4B, ZNF28,
NBPF4, MYT1L, LINC00999, SDHA, PDCD6, GULP1, LDLRAD4-AS1, TENM1, SLC25A24, AHRR, EXD3, VAV3-AS1, SLC9A3-OT1, MIR4456, TPST1, EXOC3-AS1, EXOC3, SLC9A3, RBM15, LOC440600, ITGAV

Low copy number (865):
LAMA3, ITGA2, LINC03122, RAI2, KCNIP2, KCNIP2-AS1, HPS6, NDUFB8, HIF1AN, MIR3158-1, MIR3158-2, SEC31B, NPM3, OGA, FGF8, WNT8B, FBXW4, POLL, DPCD, SLF2, SNORA12, CHUK, BLOC1S2, CWF19L1, SFXN3,
MRPL43, PDZD7, MIR608, KAZALD1, TWNK, SEMA4G, LZTS2, GSTO1, MIR4482, LBX1, OLMALINC, SCD, LBX1-AS1, MIR609, ERLIN1, MIR936, COL17A1, SFR1, TLX1NB, TLX1, SLK, CUTC, ENTPD7, NKX2-3, CFAP43,
COX15, SLC25A28, CFAP58, R3HCC1L, MIR4685, MIR1287, HPS1, CNNM1, GOT1, CPN1, TSPAN19, SLC6A15, ALX1, MKRN9P, EFHD1, KHDRBS2, PEBP4, MIR617, MYF6, MYF5, BBS10, GPC3, MIR1252, NANOS1, SNORA19,
TIAL1, BAG3, EIF3A, MIR4682, INPP5F, MCMBP, PPIF, FAM204A, PNLIPRP1, PNLIP, SPMIP5, PNLIPRP2, PRLHR, PNLIPRP3, CCDC172, MIR3663, VAX1, EMX2, EMX2OS, PDZD8, MSH3, NSMCE4A, ARMS2, PLEKHA1, MIR3941,
ATE1, PPP1R12A, CYP2C8, PLCE1-AS1, PIPSL, FRA10AC1, CYP26A1, CYP26C1, SLC35G1, NOC3L, MARK2P9, TBC1D12, MARCHF5, PPP1R3C, NUDT9P1, TNKS2, FGFBP3, CEP55, HHEX, PKD2L1, BTRC, STN1, PCGF5, BTAF1, CPEB3,
DNMBP-AS1, RPP30, PLAC9, TMEM254, ANKRD1, PYROXD2, ZC3H11D, CEP290, TMTC3, RLIG1, KITLG, LRRIQ1, RASSF9, NTS, HECTD2, MIR4699, MIR618, GATA6, C10orf88, FAM24A, FAM24B, LOC399815, DMBT1L1, IKZF5, PSTK,
MBL1P, GPR22, BLNK, ACSM6, ENTPD1, CC2D2B, OPALIN, LCOR, CCDC59, CCNJ, LINC00865, KIF20B, FLJ37201, IFIT5, OTOGL, LDB1, NOLC1, PPRC1, ELOVL3, PITX3, CAPS2, GLIPR1L1, ABCC6P1, CLVS1, OSBPL8,
CSRP2, ZDHHC17, ENO4, ATP2B1-AS1, PRDX3, ZNF256, SEC23IP, ADD3, SMNDC1, ADD3-AS1, PDCD4-AS1, MIR4680, BBIP1, RPL13AP6, ADRA2A, GPAM, ZDHHC6, HSPA12A, RAB11FIP2, MIR2110, TDRD1, ADRB1, MIR4483, NHLRC2, PLEKHS1,
DCLRE1A, CASP7, WAPL, ANKRD2, C10orf62, UBTD1, MIR346, FRAT1, FRAT2, ARHGAP19, BTBD16, TACC2, GOLGA7B, INA, CRTAC1, PCGF6, NT5C2, MARVELD1, CALHM3, SH3PXD2A-AS1, NEURL1, EXOC6, HELLS, TAF5, MIR146B,
MIR1307, ABCC2, ATP5MK, DYDC1, DYDC2, LOC728084, TUBB2B, LINC01011, TUBB2A, LOC100507194, BPHL, NQO2, HTATSF1P2, RIPK1, ACSS3, LINC00502, LINC00858, GHITM, GPR15LG, LRIT2, LRIT1, CDHR1, HMX2, BUB3, CUZD1,
C10orf120, FAM24B-CUZD1, COG5, CYP2C19, DIMT1, OAT, GPR26, ABRAXAS2, TCTN3, TEX36-AS1, UROS, MMP21, FLJ37035, LOC283038, TEX36, EDRF1, DNTT, MIR3157, MIR4484, BCCIP, ZNF518A, MIR4295, METTL25, MIR107, SLC16A12,
PANK1, LIN7A, KRR1, GLIPR1, GLIPR1L2, ZIK1, ZNF416, ZNF134, ZNF530, ZNF772, ZNF550, ZNF549, ZNF586, FKBP1AP1, ZNF776, CIMAP2, HOGA1, MORN4, PI4K2A, E2F7, XPNPEP1, CACUL1, POC1B-GALNT4, GALNT4, DUSP6,
ATP2B1, AVPI1, SORBS1, SFXN4, MIR4681, DENND10, DUSP5, SMC3, PDCD4, SHOC2, FOXD4, SFTPA2, ZMIZ1-AS1, TRUB1, FHIP2A, SHTN1, KCNK18, HABP2, PGAM1, EXOSC1, ZDHHC16, MMS19, SLIT1-AS1, RPEL1, C10orf95-AS1,
C10orf95, SLC68A1, ACTR1A, SLC18A2, ZNF418, ZNF587, LGI1, AS3MT, CYP17A1, ARMH3, NFKB2, PSD, FBXL15, PAX2, CUEDC2, DNMBP, NRG1, HTR7, PRXL2A, TSPAN14, HECTD2-AS1, MIR4645, SERPINB9, SERPINB9P1, SERPINB6,
LOC642361, SERPINB1, FAM245A, CTAGE1, ZFYVE27, SFRP5, BORCS7, BORCS7-ASMT, LINC00857, CHST15, RGR, CCSER2, TM9SF3, CYP2C9, ACADSB, CYP2C18, LRRC70, KIF2A, NKX1-2, ZRANB1, EEF1AKMT2, FAM53B, H1-6, H4C3, DHX32,
MIR4296, NUTM2A, ALDH18A1, IFIT1, IFIT1B, IFIT3, H2BC4, H2AC6, IFIT2, PTPRQ, NAP1L1, PHLDA1, ZNF211, ZNF773, ZSCAN4, ZNF671, GBF1, PAWR, COL11A1, ZNF814, ZNF417, ZSCAN1, C19orf18, LOC100128398, VWA2,
ACSL5, GFRA1, NRAP, OPN4, GLUD1, ZNF587B, FAM25A, GRID1-AS1, SUFU, CNNM2, RBP4, FFAR4, SFTPD, WDR11, WDR11-DT, INSYN2A, WRNIP1, LINC01600, PDLIM1, ISL1, LOC642366, HMX3, POC1B, DOCK8-AS1, H3C6,
HFE, H2BC6, H4C4, H2AC8, H2BC8, PELO, ARHGAP19-SLIT1, CLRN3, ABCA13, ARL3, SFXN2, CT45A5, ZNF154, ZNF551, ZNF552, MIR4679-2, MIR4679-1, NUTM2D, ZNF329, ZNF606, ZSCAN18, ZNF135, NPS, TECTB, ADIRF,
SNCG, MMRN2, DUSP22, PDE6C, FOXI2, GAPT, PLK2, MAT1A, H2BC5, H1-4, DDX25, PARP8, TMEM254-AS1, IDE, IRF4, CPXM2, H3C4, H2AC7, H2BC7, H4C5, MKI67, TCF7L2, FST, NDUFS4, TUBGCP2,
ZNF511, SPRN, FUOM, PRAP1, ECHS1, CALY, MIR3944, TRIM8, FOXC1, LOC100134868, MIR663A, MIR663AHG, NCOR1P1, FAM182B, FGFR2, ZCCHC24, CCDC186, AGAP11, RRP12, CTAGE7P, MIR4297, GLRX3, FAS, FAS-AS1, ACTBL2,
HSPB3, SNX18, ESM1, GZMA, GZMK, DHX29, MTREX, MIR449A, CCNO, MIR449B, GPX8, MIR449C, MCIDAS, RNF138P1, KIF11, GSTO2, MIR5687, PLPP1, SCART1, LOC100129138, MIR581, PIK3AP1, SYT1, HUS1B, IPO11,
FOXQ1, FOXF2, PXDC1, IL31RA, DDX4, ANKRD55, VTI1A, IL6ST, NKX6-2, LINC01168, LINC02870, PWWP2B, MOB1B, ADAM8, DMRT1, ZNF419, LIPN, LHPP, LINC01164, BNIP3, PPP2R2D, AFAP1L2, BMPR1A, C10orf143, EBF3,
NANP, VSX1, LOC284798, ENTPD6, NINL, ZNF337, GPBP1, CDC20B, SMIM15, MIR378C, MIR4741, WBP1L, RBBP8, LOXL4, GUCY2GP, ANKRD22, FANK1, MIER3, SETD9, PTPRE, LRRC27, ADGRA1, MIR4678, MINPP1, FAM107B,
SLC6A10P, STAMBPL1, ACTA2, FAM182A, NAV3, LIPF, LIPJ, ZNG1A, LIPM, RGS10, HTRA1, GINS1, SH2D4B, GMDS-DT, MAP3K1, ABLIM1, TRIM28, LINC00273, MYOF, PYGB, ABHD12, ZSWIM6, TMTC2, LOC729737, DPYSL4,
CH25H, TLL2, SLC38A9, VENTX, KNDC1, MIR202, UTF1, EXOC2, PAOX, CHMP2A, UBE2M, RBM20, LDB3, CABYR, SH3PXD2A, C10orf90, PART1, ERCC8, KANK1, PLCE1, DEPDC1B, MGMT, TTC39C, ARL15, ITGA1,
RNLS, MIR320C2, CASC2, ATRNL1, ELOVL7, RMC1, NPC1, BEND3P3, ANXA11, DOCK8, ANKRD29, EMB, MZF1, LOC100288974, RIOK3, HRH4, IMPACT, OSBPL1A, PLPP4, NDUFAF2, CABLES1, LOC100131691, PAPSS2, SLC22A23, GRK5,
SHLD2, PSMG4, TCF15, SRXN1, FRG2B, ITPRIP, MYLK4, CENPBD2P, SLIT1, STK32C, JAKMIP3, LIPA, BCAS1, CSNK2A1, ZMIZ1, LOC439994, INPP5A, PPFIA2, LIPK, KLLN, NRSN2, ATAD1, SORCS1, ZNF91, CALHM1,
LOC729950, LOC100288069, RBCK1, TRIB3, DEFB125, TBC1D20, C20orf96, ZCCHC3, DEFB132, DEFB128, DEFB129, SOX12, MIR548Q, CFL1P1, LOC285768, DEFB126, SS18, PSMA8, CFAP46, TCERG1L, SLC35D4, LRRC37A2, SGSM3, SORCS3, AQP4,
PCAT18, MAPK10, XIST, TSIX, RNF122, TCEAL4, TCEAL1, TCEAL3, TTI2, MAK16, NAP1L2, PABPC1L2B, PABPC1L2A, NAP1L6P, FAM226A, FAM226B, DUSP26, MACROD2-AS1, LOC100190986, NPIPB3, RAB3C, SORBS3, C8orf58, PDLIM2, CHIC1,
MAP2K4P1, NXF4, BEX5, GPRASP2, TCEAL6, BIN3-IT1, RLIM, UPRT, MIR374A, MIR421, MIR374C, MIR545, MIR374B, ZCCHC13, FTX, TAF4B, KCNMA1, BEX4, TCEAL8, TCEAL5, BEX2, TMEM31, TCEAL9, RAB40A, TCEAL7,
BEX3, CDX4, DEFB127, AQP4-AS1, ARMCX1, ZMAT1, ARMCX5-GPRASP2, GPRASP1, TMSB15A, ARMCX5, GPRASP3, LINC00630, RAB40AL, NRG1-IT3, SLC7A5P2, SLC16A2, JPX, SRPX2, CTBP2, MORF4L2, BEX1, MORF4L2-AS1, PHKA1, ENTPD1-AS1, ZNF521,
ESX1, TMSB15B, NSF, MXI1, SMG1P3, DIAPH3, SFTPA1, HNRNPH2, TAF7L, BTK, GLA, ARMCX4, RPL36A, TIMM8A, RPL36A-HNRNPH2, ARMCX2, TCEAL2, CSTF2, NOX1, EGR3, XKRX, NEXMIF, TSPAN6, SYTL4, GMDS,
ARMCX6, ARMCX3, TMEM35A, TRMT2B, CENPI, TNMD, KCTD1, LINC00891, LOC100132741, PLP1, GLRA4, LINC01278, POFUT3, SPIN4, PPP2CB, FAM199X, ZCCHC18, LOC286437, SLC25A53, H2BW2, UBXN8, GSR, RBPMS-AS1, ZC4H2, FRMD8P1,
LAS1L, HPSE2, TGIF2LX, TAF9B, PGAM4, PGK1, CYSLTR1, MAGT1, COX7B, FAM86B2, MIR3148, PBDC1, SARAF, NXF5, MBOAT4, TTC3P1, MAGEE2, ZDHHC15, ABCB7, PCDH19, TAF1, OGT, INGX, LINC00589, UBE2DNL,
SATL1, RAB9B, NXF3, CITED1, RPS4X, MIR1468, AMER1, ASB12, TEX15, RBPMS, ZC3H12B, PURG, LEPROTL1, MAGEE1, CALHM2
